Organism: Mus musculus
Source: MSigDB 2026.2.Mm, Mammalian Phenotype Ontology

Members (81):
- 1700016L21Rik (RIKEN cDNA 1700016L21 gene)
- Abcg8 (ATP binding cassette subfamily G member 8)
- Arb2a (ARB2 cotranscriptional regulator A)
- Arhgef1 (Rho guanine nucleotide exchange factor 1)
- Atad2b (ATPase family, AAA domain containing 2B)
- Atf2 (activating transcription factor 2)
- Babam1 (BRISC and BRCA1 A complex member 1)
- Bach2 (BTB and CNC homology, basic leucine zipper transcription factor 2)
- Card11 (caspase recruitment domain family, member 11)
- Cd1d1 (CD1d1 antigen)
- Cd247 (CD247 antigen)
- Cd38 (CD38 antigen)
- Clpp (caseinolytic mitochondrial matrix peptidase proteolytic subunit)
- Cog6 (component of oligomeric golgi complex 6)
- Col7a1 (collagen, type VII, alpha 1)
- Cxcl16 (C-X-C motif chemokine ligand 16)
- Dclre1c (DNA cross-link repair 1C)
- Dele1 (DAP3 binding cell death enhancer 1)
- Dph6 (diphthamine biosynthesis 6)
- Elf4 (E74 like ETS transcription factor 4)
- Fnip1 (folliculin interacting protein 1)
- Fyn (Fyn proto-oncogene, Src family tyrosine kinase)
- Gimap5 (GTPase, IMAP family member 5)
- Gimap6 (GTPase, IMAP family member 6)
- Gmds (GDP-mannose 4, 6-dehydratase)
- Gpr83 (G protein-coupled receptor 83)
- Hbs1l (Hbs1-like (S. cerevisiae))
- Hmgb1 (high mobility group box 1)
- Id2 (inhibitor of DNA binding 2)
- Il15 (interleukin 15)
- Il15ra (interleukin 15 receptor, alpha chain)
- Il17rb (interleukin 17 receptor B)
- Il2rb (interleukin 2 receptor, beta chain)
- Itk (IL2 inducible T cell kinase)
- Jak3 (Janus kinase 3)
- Kdelr1 (KDEL (Lys-Asp-Glu-Leu) endoplasmic reticulum protein retention receptor 1)
- Kmt2e (lysine (K)-specific methyltransferase 2E)
- Krtap8-1 (keratin associated protein 8-1)
- Lcp2 (lymphocyte cytosolic protein 2)
- Lmbr1l (limb region 1 like)
- Lyst (lysosomal trafficking regulator)
- Map3k14 (mitogen-activated protein kinase kinase kinase 14)
- Mettl5 (methyltransferase 5, N6-adenosine)
- Mfng (MFNG O-fucosylpeptide 3-beta-N-acetylglucosaminyltransferase)
- Ncf2 (neutrophil cytosolic factor 2)
- Nfkb1 (nuclear factor of kappa light polypeptide gene enhancer in B cells 1, p105)
- Nhej1 (non-homologous end joining factor 1)
- Nub1 (negative regulator of ubiquitin-like proteins 1)
- Nudcd3 (NudC domain containing 3)
- Pcsk1 (proprotein convertase subtilisin/kexin type 1)
- Pdia6 (protein disulfide isomerase associated 6)
- Pepd (peptidase D)
- Pik3r1 (phosphoinositide-3-kinase regulatory subunit 1)
- Pld4 (phospholipase D family member 4)
- Ppp3cb (protein phosphatase 3, catalytic subunit, beta isoform)
- Prkcq (protein kinase C, theta)
- Prkdc (protein kinase, DNA activated, catalytic polypeptide)
- Prss54 (serine protease 54)
- Prss57 (serine protease 57)
- Ptprc (protein tyrosine phosphatase receptor type C)
- Rag2 (recombination activating gene 2)
- Rasal3 (RAS protein activator like 3)
- Relb (Relb proto-oncogene, NFKB subunit)
- Sh2d1a (SH2 domain containing 1A)
- Sik3 (SIK family kinase 3)
- Stim1 (stromal interaction molecule 1)
- Tap2 (transporter 2, ATP-binding cassette, sub-family B (MDR/TAP))
- Tbk1 (TANK-binding kinase 1)
- Tbx21 (T-box 21)
- Tmem150b (transmembrane protein 150B)
- Tmprss6 (transmembrane serine protease 6)
- Tox (thymocyte selection-associated high mobility group box)
- Traj18 (T cell receptor alpha joining 18)
- Txnip (thioredoxin interacting protein)
- Ubd (ubiquitin D)
- Ube3c (ubiquitin protein ligase E3C)
- Vav1 (vav guanine nucleotide exchange factor 1)
- Xrcc5 (X-ray repair complementing 5)
- Zbtb16 (zinc finger and BTB domain containing 16)
- Zfp335 (zinc finger protein 335)
- Zfp683 (zinc finger protein 683)

Set: MP_DECREASED_NK_T_CELL_NUMBER
reduced number of the distinct lineage of T cells expressing natural killer cell markers and having T cell receptors characterized by the usage of a restricted repertoire of variable region gene segments
Exact source: MP:0008040
